mating projection
Schizosaccharomyces pombe, Gene Ontology annotations

The projection formed by unicellular fungi in response to mating pheromone.

Identifier: GO:0005937
Parent terms: is a plasma membrane bounded cell projection
Child terms with annotated genes: mating projection septin ring (4); mating projection tip (52); mating projection membrane (10)
Aspect: cellular component
Evidence codes: IDA direct assay

Genes annotated directly (2):
- fus1 (formin Fus1): is active in, IDA PMID:9606213
- gap1 (GTPase-activating protein Gap1): is active in, IDA PMID:29453312

Further genes annotated to more specific terms (57):
- cam1 (calmodulin)
- for3 (formin For3)
- cam2 (myosin I light chain Cam2)
- wsp1 (actin assembly factor)
- rng9 (protein Rng9)
- mam1 (M-factor transmembrane transporter Mam1)
- ste7 (meiosis specific arrestin family membrane adaptor Ste7)
- myo52 (myosin type V)
- spn6 (septin Spn6)
- exo70 (exocyst complex subunit Exo70)
- scd2 (Cdc42 GTPase complex scaffold subunit Scd2)
- ste6 (RasGEF Ste6)
- map3 (pheromone M-factor receptor Map3)
- crn1 (coronin Crn1)
- agn2 (glucan endo-1,3-alpha-glucosidase Agn2)
- gtb1 (gamma-tubulin)
- ypt3 (Rab11 family GTPase Ypt3)
- exo8 (exocyst complex subunit Exo84)
- mam2 (pheromone p-factor receptor Mam2)
- cdc42 (Rho family GTPase Cdc42)
- exg1 (cell wall glucan 1,6-beta-glucosidase Exg1)
- dni2 (claudin-like protein Dni2)
- dni1 (tetraspan protein, claudin Dni1)
- myo1 (myosin I myo1)
- cdc3 (profilin)
- cdc15 (F-BAR domain protein Cdc15)
- sec6 (exocyst complex subunit Exo3)
- map4 (agglutination protein Map4)
- agn1 (cell wall glucan endo-1,3-alpha-glucosidase Agn1)
- bgs4 (cell wall and secondary septum 1,6 branched 1,3-beta-glucan synthase catalytic subunit Bgs4)
- cdc8 (tropomyosin)
- twf1 (twinfilin)
- ypt2 (GTPase Ypt2)
- exg2 (glucan glucosidase exg2)
- act1 (actin)
- cdc12 (cytokinetic formin Cdc12)
- bgs1 (primary septum and spore wall linear 1,3-beta-glucan synthase catalytic subunit Bgs1)
- arc5 (ARP2/3 actin-organizing complex subunit Arc5)
- dma1 (mitotic spindle checkpoint ubiquitin ligase Dma1)
- prm1 (conjugation protein Prm1)
- acp1 (F-actin-capping protein alpha subunit)
- hob1 (BAR adaptor protein Hob1)
- mam3 (cell surface adhesion protein for conjugation Mam3)
- spn2 (septin spn2)
- eng1 (cell septum surface endo-1,3-beta-glucanase Eng1)
- dip1 (endocytosis protein Dip1)
- slm1 (cytoskeletal signaling protein)
- hob3 (BAR adaptor protein Hob3)
- spn7 (meiotic septin Spn7)
- myo51 (myosin type V)
- gpa1 (G-protein alpha subunit)
- spn5 (meiotic septin Spn5)
- exg3 (cell wall glucan 1,3-beta-glucosidase Exg3)
- ras1 (GTPase Ras1)
- eng2 (endo-1,3(4)-beta-glucanase)
- acp2 (F-actin-capping protein beta subunit acp2)
- scd1 (RhoGEF Scd1)
